THAP8 (THAP domain containing 8)
Homo sapiens, ChEA3 tissue library, liver

Content: genes co-expressed with the factor in samples of this tissue

Co-expressed genes (300):
RP11-170N16.2, ASB10, MTND2P6, TAS2R40, BTF3P15, RP11-1134I14.6, APOOL, CTD-2182N23.1, CCNL2P1, FCGR1CP, TRAV38-2DV8, CIB3, AGGF1P1, TSEN15P2, TRAV29DV5, RP11-144G6.13, RPL35AP31, CD1E, MEIKIN, GPM6A, PNMA8B, AGGF1P2, HNRNPCP6, IGHEP2, ZNF302,
CLLU1-AS1, CLCN1, BTF3P8, RBM43P1, RP11-318A15.7, TMTC3, C17orf100, PLN, TRAV13-2, RP11-345J4.1, ZNF557, AC019181.3, MFAP1P1, RNF17, MTCYBP16, ALKAL1, OR51E1, HLA-DRB7, IGKV1-13, RP11-157G21.2, RP3-395C13.1, CTD-2165H16.3, TNRC18P2, RP11-758N13.3, FHL3,
TTC21A, XXBAC-BPG541D20.6, FBXL9P, KCNA1, CTD-3107M8.2, ANKRD34A, ACTRT1, PDE1B, RPS2P24, SPATA4, SNX21, RP11-451J24.1, MTND4LP5, CYP27C1, RP11-38C17.1, CR2, PRR19, LCMT2, HUS1B, IQCF1, XXBAC-BCX360G3.2, XXBAC-BPG554J19.2, RPL7P13, EML1, GMCL1P2,
HTR3C, RP11-57G10.1, GRAP, MYADML, SLC25A35, TRBV23-1, RP11-529J17.3, ATP5PBP3, RPSAP44, PURG, ADAT3, RP11-483K5.2, KBTBD12, ARHGEF33, THEMIS, SIT1, NEPNP, MTND2P8, TYR, HOXA2, TAF1L, AC013262.1, RP11-90H3.1, DPH7, VN1R105P,
RP11-548K12.12, RPL5P11, RP11-719L21.1, RPL35P8, AC083873.4, RP11-953B20.2, IGKV2-4, ASNSP4, UBE2D1, CTD-2522B17.8, B3GLCT, BTF3L4P3, SLCO5A1, RP11-111F5.2, CCR10, NDUFAF4P1, BTBD7P1, TRBV6-4, CIART, AC012314.19, FAM167B, ARSA, EFCAB6, RP11-292B8.2, RP11-927P21.7,
FCER2, CD6, REM1, RPL7AP73, FCRLB, AC010150.1, DDX28, CTA-351J1.1, PLD6, ASB2, RPL5P33, PPIAP33, RAMP2, RP11-24C14.1, MTCO3P13, RPL5P15, IGHV1-46, MINDY4, RPL34P26, ACOX3, GS1-388B5.4, SUSD5, RP11-108B14.4, RAB38, SNAP47,
POTEG, IGKV2OR2-1, GPATCH1, ZNF81, CXorf58, CDK20, RP11-309L24.6, RP11-621K7.1, NECAP2, WDR53, AKR1B1P7, LDAH, TREX1, CD300C, B4GALT3, MTND1P2, RP9P, BNIP3P37, RP11-851M3.1, NPM1P41, CIPC, PRSS40A, CTD-2345M20.2, PDE6G, CTB-50L17.2,
IGHV3-43, NXT2, RP13-93L13.2, ZNF570, CMB9-22P13.1, CTC-232P5.4, CENPCP1, RPS7P5, RP11-34E5.4, AC091654.7, RP11-302M6.4, RPL3P10, ABC13-47488600E17.1, CHCHD2P11, PCBP3, MTND4P12, ZNF157, RP11-75L1.2, RPP40, BAP1, C3orf18, KLC3, RP11-165H4.2, ACTA2, RP11-230C9.1,
CAPN9, MECR, AC007325.4, RPL23AP96, SWSAP1, KCNS3, PRR23C, CLDN5, IGBP1P4, RP11-356M20.2, CTD-2158P22.1, RP11-548N1.1, LTC4S, RP1-13D10.3, RP11-568J23.1, GTF2IRD1P1, THAP5P1, FGD5P1, LIN52, RPS3P6, SEMA3G, ATG16L1, AC098614.2, HGS, TRMT2A,
MTCYBP7, BCL2L10, RNF113A, PCDHA12, GON7, MTND4LP30, RPUSD3, RP11-274B18.3, MOB2, SESN1, RP11-646I19.1, GNG10, PMS2P1, SHCBP1L, DNAJC5B, LPAR6, LRRC37A13P, PICK1, SEM1P1, TTC39A, HNRNPA1P44, FRG2, CCR7, TPMTP2, PLA2G5,
DOLK, RP4-775C13.1, ZNF599, RP11-665C16.8, RP11-793I11.1, AP5S1, CEACAM3, ZNF48, AP000275.65, PRDX2P4, KCNK17, RP11-229M1.2, RPS3AP50, TMEM52, PDE6B, HEMK1, MCOLN1, SUMO4, RAPGEF3, PSMB8, CMTM7, RPL9P5, CTC-308K20.3, NELL2, SPATA32,
RPS3AP43, ACYP1, RPL12P1, ABHD16B, JMJD4, MTCO1P14, EIF3EP2, HMGB1P3, SCN4B, TCHP, RPL34P34, TOMM20P3, RPL7P12, FTLP10, SLC35A4, LMNTD1, XPA, TNFRSF10A, AC068044.1, IKBKE, NANOS3, PDCL3, PCLO, RP11-613M10.8, TMEM179B
